Organism: Caenorhabditis elegans
Source: WormBase development annotations

Genes expressed at this stage: WBPaper00040986 (56):
alr-1, ama-1, attf-4, C25D7.10, C50F7.5, cdc-5L, ceh-16, ceh-21, ceh-41, ceh-43, ceh-6, cep-1, cnd-1, dhhc-10, die-1, dsl-1, egl-27, egl-5, elt-1, elt-6, eor-1, F21D5.9, fkh-4, gadr-1, ges-1,
glp-1, lin-26, lin-39, lsy-27, mab-5, madf-10, mnm-2, moe-3, myrf-2, nfyb-1, nhr-171, nhr-23, nhr-25, nhr-49, nhr-68, nhr-69, pal-1, pgp-3, pha-4, R144.3, rad-54.L2, rbm-26, saeg-2, sdz-28, sup-37,
swsn-7, tbx-8, tps-2, ttx-3, unc-130, zip-8

Life stage: 477 min post first-cleavage Ce
The time period encompassing the 477th minute post first cleavage at 20 Centigrade with respect to Sulston's lineage tree.
Identifier: WBls:0000588
Parent terms: is a occurrent; is a C. elegans life stage occurring during 2-fold embryo; part of 2-fold embryo Ce
